# spindle attachment to meiosis I kinetochore

Organism: Candidozyma auris
Source: Gene Ontology annotations
Aspect: biological process
Evidence codes: IEA electronic annotation

The cellular process in which spindle microtubules become physically associated with the proteins making up the kinetochore complex in meiosis I. During meiosis I sister kinetochores are lying next to each other facing the same spindle pole and monopolar attachment of the chromatid to the spindle occurs.

Genes annotated directly (2):
- B9J08_003424: acts upstream of or within, IEA
- B9J08_004086: acts upstream of or within, IEA

Identifier: GO:0051455
Synonyms: attachment of spindle microtubules to kinetochore involved in homologous chromosome segregation; attachment of spindle microtubules to kinetochore involved in meiosis I
Parent terms: is a attachment of meiotic spindle microtubules to kinetochore; part of meiotic metaphase I homologous chromosome alignment
